# decreased cell population growth at low temperature (part 1 of 2)

Organism: Schizosaccharomyces pombe
Source: PomBase single-locus phenotype annotations

A vegetative cell population growth phenotype in which cell growth is decreased relative to normal at a low temperature.

Genes whose perturbation gives this phenotype (461):
- rhp23: rhp23delta (deletion, cell growth assay) PMID:37787768
- dis1: dis1delta (deletion, cell growth assay) PMID:31427431; dis1delta (deletion, cell growth assay) PMID:12376568; dis1delta (deletion, cell growth assay) PMID:26510788; 1 more
- duf89: duf89delta (deletion, cell growth assay) PMID:37787768
- scn2: scn2-7 (nucleotide_mutation, Not assayed or wild type, cell growth assay) PMID:15126629
- scd2: scd2delta (deletion, cell growth assay) PMID:37787768
- loz1: loz1delta (deletion, cell growth assay) PMID:37787768
- bdc1 (bromodomain-containing protein 1): bdc1delta (deletion, cell growth assay) PMID:37787768
- gma12: gma12delta (deletion, cell growth assay) PMID:37787768
- spc34: spc34delta (deletion, cell growth assay) PMID:37787768
- cch1: cch1delta (deletion, cell growth assay) PMID:37787768
- rpa34: rpa34delta (deletion, cell growth assay) PMID:37787768
- sus1: sus1delta (deletion, cell growth assay) PMID:37787768
- ppk25: ppk25delta (deletion, cell growth assay) PMID:15821139
- tma20: tma20delta (deletion, cell growth assay) PMID:37787768
- qtr2: qtr2delta (deletion, cell growth assay) PMID:27168121
- pex8: pex8delta (deletion, cell growth assay) PMID:37787768
- hhp1: hhp1delta (deletion, cell growth assay) PMID:15821139
- alg9: alg9delta (deletion, cell growth assay) PMID:37787768
- SPOM_SPAC17H9.06C: SPAC17H9.06cdelta (deletion, cell growth assay) PMID:37787768
- rpl1801: rpl1801delta (deletion, cell growth assay) PMID:37787768
- lsm1 (mRNA-decapping complex subunit Lsm1): lsm1delta (deletion, cell growth assay) PMID:37787768
- SPOM_SPBC365.16: SPBC365.16delta (deletion, cell growth assay) PMID:37787768
- rpm1: rpm1delta (deletion, cell growth assay) PMID:18304578
- rps2801: rps2801delta (deletion, cell growth assay) PMID:37787768
- hap2: hap2delta (deletion, cell growth assay) PMID:37787768
- sgp1: sgp1delta (deletion, cell growth assay) PMID:37787768
- lsk1: lsk1delta (deletion, cell growth assay) PMID:15821139; lsk1delta (deletion, cell growth assay) PMID:20605454
- emc1: emc1delta (deletion, cell growth assay) PMID:37787768
- ste20: ste20delta (deletion, cell growth assay) PMID:19417002
- arp3: arp3-c1 (amino_acid_mutation, Not assayed or wild type, cell growth assay) PMID:8978671
- did4: did4delta (deletion, cell growth assay) PMID:37787768
- cdc48: cdc48-353sup-13 (amino_acid_mutation, Not assayed or wild type, cell growth assay) PMID:25658828; cdc48-353sup-9 (amino_acid_mutation, Not assayed or wild type, cell growth assay) PMID:25658828; cdc48-353sup-4 (amino_acid_mutation, Not assayed or wild type, cell growth assay) PMID:25658828; 12 more
- nif1 (SEL1/TPR repeat protein, protein kinase inhibitor Nif1): nif1delta (deletion, cell growth assay) PMID:37787768
- php5: php5delta (deletion, cell growth assay) PMID:37787768
- iss10: iss10delta (deletion, cell growth assay) PMID:23980030
- wis1: wis1delta (deletion, cell growth assay) PMID:15821139
- ubp16 (ubiquitin hydrolase Ubp16): ubp16delta (deletion, cell growth assay) PMID:37787768
- bud23: bud23delta (deletion, cell growth assay) PMID:37787768
- vps4: vps4delta (deletion, cell growth assay) PMID:37787768
- arf6: arf6delta (deletion, cell growth assay) PMID:37787768
- ssu72: ssu72delta (deletion, cell growth assay) PMID:31269446; ssu72-C13S (amino_acid_mutation, Not assayed or wild type, cell growth assay) PMID:26264592
- kgd1: kgd1delta (deletion, cell growth assay) PMID:37787768
- rad50: rad50delta (deletion, cell growth assay) PMID:37787768
- rpl2802: rpl2802delta (deletion, cell growth assay) PMID:37787768
- ade5: ade5delta (deletion, cell growth assay) PMID:37787768
- eap1: eap1delta (deletion, cell growth assay) PMID:37787768
- rps401: rps401delta (deletion, cell growth assay) PMID:37787768
- rei1: rei1delta (deletion, cell growth assay) PMID:37787768
- ymc1: ymc1delta (deletion, cell growth assay) PMID:37787768
- dis3: dis3-54 (amino_acid_mutation, Not assayed or wild type, cell growth assay) PMID:12376568; dis3-54 (amino_acid_mutation, Not assayed or wild type, cell growth assay) PMID:20129053
- gsa1: gsa1delta (deletion, cell growth assay) PMID:37787768
- rps502: rps502delta (deletion, cell growth assay) PMID:37787768
- gtr1: gtr1delta (deletion, cell growth assay) PMID:37787768
- rps23: rps23delta (deletion, cell growth assay) PMID:37787768
- psg1: psg1delta (deletion, cell growth assay) PMID:37787768
- sur2: sur2delta (deletion, cell growth assay) PMID:37787768
- tlg2: tlg2delta (deletion, cell growth assay) PMID:37787768
- agl1: agl1delta (deletion, cell growth assay) PMID:37787768
- mug8: mug8delta (deletion, cell growth assay) PMID:37787768
- ent3: ent3delta (deletion, cell growth assay) PMID:37787768
- vac14 (phosphatidylinositol synthesis protein): vac14delta (deletion, cell growth assay) PMID:37787768
- rpl3802: rpl3802delta (deletion, cell growth assay) PMID:37787768
- vps66: vps66delta (deletion, cell growth assay) PMID:37787768
- rgf3: rgf3-3PA (unknown, Not assayed or wild type, cell growth assay) PMID:25428987; rgf3-s44 (unknown, Not assayed or wild type, cell growth assay) PMID:26702831
- mcm2: nda1-KM376 (unknown, cell growth assay) PMID:6887244; nda1-KM376 (unknown, Not assayed or wild type, cell growth assay) PMID:8298187; nda1-KM49 (unknown, cell growth assay) PMID:6887244
- lam3 (Ragulator complex subunit Lam3): lam3delta (deletion, cell growth assay) PMID:27168121
- pex1: pex1delta (deletion, cell growth assay) PMID:37787768
- gcn1: gcn1delta (deletion, cell growth assay) PMID:37787768
- arp9: arp9delta (deletion, cell growth assay) PMID:18622392
- erh1: erh1-I11R,L13R (amino_acid_mutation, Not assayed or wild type, cell growth assay) PMID:31974447; erh1delta (deletion, cell growth assay) PMID:23980030; erh1delta (deletion, cell growth assay) PMID:38899862; 3 more
- nda2 (tubulin alpha 1): nda2-KM52 (unknown, cell growth assay) PMID:6887244; nda2-KM52 (unknown, Not assayed or wild type, cell growth assay) PMID:6327053
- gsk3: gsk3delta (deletion, cell growth assay) PMID:15821139
- cnp3: cnp3-delta489-end (partial_amino_acid_deletion, Not assayed or wild type, cell growth assay) PMID:31366733; cnp3-delta478-531 (partial_amino_acid_deletion, Not assayed or wild type, cell growth assay) PMID:31366733; cnp3-delta493-531 (partial_amino_acid_deletion, Not assayed or wild type, cell growth assay) PMID:31366733; 2 more
- pan5: pan5delta (deletion, cell growth assay) PMID:37787768
- SPOM_SPCC24B10.18: SPCC24B10.18delta (deletion, cell growth assay) PMID:37787768
- dad1: dad1delta (deletion, cell growth assay) PMID:37787768
- pmk1: pmk1delta (deletion, cell growth assay) PMID:15821139
- rpl1102: rpl1102delta (deletion, cell growth assay) PMID:37787768
- myo52: myo52delta (deletion, cell growth assay) PMID:37787768
- any1: any1delta (deletion, cell growth assay) PMID:24876389
- seb1: seb1-G476S (amino_acid_mutation, Not assayed or wild type, cell growth assay) PMID:38899862; seb1-G476S (amino_acid_mutation, Not assayed or wild type, cell growth assay) PMID:34389684; seb1-G476S (amino_acid_mutation, Not assayed or wild type, cell growth assay) PMID:35012333
- moe1: moe1delta (deletion, cell growth assay) PMID:11121040
- ura1: ura1delta (deletion, cell growth assay) PMID:37787768
- pvg3: pvg3delta (deletion, cell growth assay) PMID:37787768
- sre2: sre2delta (deletion, cell growth assay) PMID:37787768
- prp11: prp11-1 (unknown, Not assayed or wild type, cell growth assay) PMID:9003295
- dbl2: dbl2delta (deletion, cell growth assay) PMID:37787768
- int6: int6delta (deletion, cell growth assay) PMID:11121040
- ctf1: ctf1delta (deletion, cell growth assay) PMID:37787768; ctf1delta (deletion, cell growth assay) PMID:28567704; ctf1delta (deletion, cell growth assay) PMID:31269446
- ppk15: ppk15delta (deletion, cell growth assay) PMID:15821139
- nup211: nup211-Cdelta129 (partial_amino_acid_deletion, Not assayed or wild type, cell growth assay) PMID:41974504; nup211-Cdelta584 (partial_amino_acid_deletion, Not assayed or wild type, cell growth assay) PMID:41974504; nup211-Q1353* (partial_amino_acid_deletion, Not assayed or wild type, cell growth assay) PMID:41974504; 3 more
- pub1: pub1delta (deletion, cell growth assay) PMID:37787768; pub1delta (deletion, cell growth assay) PMID:18418059; pub1delta (deletion, cell growth assay) PMID:24454826
- tpp1: tpp1delta (deletion, cell growth assay) PMID:37787768
- emc6: emc6delta (deletion, cell growth assay) PMID:37787768; emc6delta (deletion, cell growth assay) PMID:40124504
- lys1: lys1delta (deletion, cell growth assay) PMID:37787768
- spk1 (MAP kinase Spk1): spk1delta (deletion, cell growth assay) PMID:15821139
- SPOM_SPAC3H1.08C: SPAC3H1.08cdelta (deletion, cell growth assay) PMID:37787768
- rpl3601: rpl3601delta (deletion, cell growth assay) PMID:37787768
- cti1: cti1delta (deletion, cell growth assay) PMID:37787768
- mde10: mde10delta (deletion, cell growth assay) PMID:37787768
- lac1 (sphingosine N-acyltransferase Lac1): lac1delta (deletion, cell growth assay) PMID:35008733
- sft1: sft1delta (deletion, cell growth assay) PMID:37787768
- hrp1 (CENP-A chaperone, CHD family Hrp1): hrp1delta (deletion, cell growth assay) PMID:37787768
- oca3: oca3delta (deletion, cell growth assay) PMID:40124504
- imp2: imp2delta (deletion, cell growth assay) PMID:37787768
- arp42: arp42delta (deletion, cell growth assay) PMID:18622392
- rsm1: rsm1delta (deletion, cell growth assay) PMID:41974504
- cay1 (cactin): cay1delta (deletion, cell growth assay) PMID:25398909
- SPOM_SPAC607.02C: SPAC607.02cdelta (deletion, cell growth assay) PMID:37787768
- ckb2: ckb2delta (deletion, cell growth assay) PMID:37787768
- rpl2102: rpl2102delta (deletion, cell growth assay) PMID:37787768
- pex5 (peroxisomal targeting signal receptor Pex5): pex5delta (deletion, cell growth assay) PMID:37787768
- nda3: nda3-KM311 (amino_acid_mutation, Not assayed or wild type, cell growth assay) PMID:6887244
- oga1: oga1+ (wild_type, Overexpression, cell growth assay) PMID:23640107
- rrp8: rrp8delta (deletion, cell growth assay) PMID:37787768
- puf6: puf6delta (deletion, cell growth assay) PMID:37787768
- rpl3703: rpl3703delta (deletion, cell growth assay) PMID:37787768
- pex13: pex13delta (deletion, cell growth assay) PMID:37787768
- pcr1: pcr1delta (deletion, cell growth assay) PMID:8552099
- ssp2: ssp2delta (deletion, cell growth assay) PMID:15821139
- dip1: dip1delta (deletion, cell growth assay) PMID:37787768
- SPOM_SPAC694.02: SPAC694.02delta (deletion, cell growth assay) PMID:37787768
- pex19: pex19delta (deletion, cell growth assay) PMID:37787768
- rec14: rec14delta (deletion, cell growth assay) PMID:37787768
- pdr16: pdr16delta (deletion, cell growth assay) PMID:37787768
- pro1: pro1delta (deletion, cell growth assay) PMID:37787768
- srb11: srb11delta (deletion, cell growth assay) PMID:37787768
- ski3: ski3delta (deletion, cell growth assay) PMID:37787768
- fhl1: fhl1delta (deletion, cell growth assay) PMID:37787768
- paf1: paf1delta (deletion, cell growth assay) PMID:37787768
- emp24: emp24delta (deletion, cell growth assay) PMID:37787768
- arg5: arg5delta (deletion, cell growth assay) PMID:37787768
- rpl2702: rpl2702delta (deletion, cell growth assay) PMID:37787768
- ppr7: ppr7delta (deletion, cell growth assay) PMID:37787768
- gad8: gad8delta (deletion, cell growth assay) PMID:15821139
- bcs1: bcs1delta (deletion, cell growth assay) PMID:37787768
- naa35: naa35delta (deletion, cell growth assay) PMID:37787768
- sep1: sep1delta (deletion, cell growth assay) PMID:37787768
- spt5: spt5-CTD-T1A(7) (amino_acid_insertion_and_deletion, Not assayed or wild type, cell growth assay) PMID:29899453
- par1: par1delta (deletion, cell growth assay) PMID:11380623
- apq12: apq12delta (deletion, cell growth assay) PMID:37787768
- mtl16: mtl16delta (deletion, cell growth assay) PMID:37787768
- ams2: ams2::ura4 (disruption, Null, cell growth assay) PMID:12535531
- rpb1: rpb1-S2A(r5-r29) (amino_acid_mutation, Not assayed or wild type, cell growth assay) PMID:22771993; rpb1-CTD-S5A(r2-r29-2) (amino_acid_mutation, Not assayed or wild type, cell growth assay) PMID:33579781; rpb1-CTD-T4A (amino_acid_mutation, Not assayed or wild type, cell growth assay) PMID:36882296; 5 more
- tac1: tac1delta (deletion, cell growth assay) PMID:37787768
- srp7: srp7-G159A,C164U (nucleotide_mutation, Not assayed or wild type, cell growth assay) PMID:8390662
- pef1: pef1delta (deletion, cell growth assay) PMID:15821139
- mmi1: mmi1-W112A (amino_acid_mutation, Not assayed or wild type, cell growth assay) PMID:30651569
- cyr1: cyr1delta (deletion, cell growth assay) PMID:37787768
- pdc2: pdc2delta (deletion, cell growth assay) PMID:37787768
- sim3: sim3delta (deletion, cell growth assay) PMID:18158900
- scn1: scn1-17 (nucleotide_mutation, Not assayed or wild type, cell growth assay) PMID:15126629
- red5: red5deltaC332-376 (partial_amino_acid_deletion, Not assayed or wild type, cell growth assay) PMID:23658229
- ndi1: ndi1delta (deletion, cell growth assay) PMID:37787768
- tor1: tor1delta (deletion, cell growth assay) PMID:19417002; tor1delta (deletion, cell growth assay) PMID:11096119
- prr1: prr1delta (deletion, cell growth assay) PMID:10348908
- hal4: hal4delta (deletion, cell growth assay) PMID:15821139
- rps002: rps002delta (deletion, cell growth assay) PMID:37787768
- aah3: aah3delta (deletion, cell growth assay) PMID:40668835
- emc7: emc7delta (deletion, cell growth assay) PMID:37787768
- hip1: hip1delta (deletion, cell growth assay) PMID:37787768
- ppk30 (Ark1/Prk1 family protein kinase Ppk30): ppk30delta (deletion, cell growth assay) PMID:15821139
- kgd2: kgd2delta (deletion, cell growth assay) PMID:37787768
- mik1: mik1delta (deletion, cell growth assay) PMID:15821139
- idn1: idn1delta (deletion, cell growth assay) PMID:37787768
- pob3: pob3delta (deletion, cell growth assay) PMID:17614284
- rpl1101: rpl1101delta (deletion, cell growth assay) PMID:37787768
- rsc1: rsc1delta (deletion, cell growth assay) PMID:18622392
- prp16: prp16-1 (unknown, Not assayed or wild type, cell growth assay) PMID:9003295; prp16-2 (partial_amino_acid_deletion, Not assayed or wild type, cell growth assay) PMID:9003295; prp16-F528S (amino_acid_mutation, Not assayed or wild type, cell growth assay) PMID:30810475; 1 more
- gpa2: gpa2delta (deletion, cell growth assay) PMID:37787768
- dsc4: dsc4delta (deletion, cell growth assay) PMID:37787768
- cox17: cox17delta (deletion, cell growth assay) PMID:37787768
- nop52 (Nop52 family nucleolar protein): nop52delta (deletion, cell growth assay) PMID:37787768
- cyp9: cyp9delta (deletion, cell growth assay) PMID:37787768
- rpl3702: rpl3702delta (deletion, cell growth assay) PMID:37787768
- snf22: snf22delta (deletion, cell growth assay) PMID:18622392
- tip41: tip41delta (deletion, cell growth assay) PMID:37787768; tip41delta (deletion, cell growth assay) PMID:16297994
- rps2601: rps2601delta (deletion, cell growth assay) PMID:37787768
- med6: med6delta (deletion, cell growth assay) PMID:37787768
- mek1: mek1delta (deletion, cell growth assay) PMID:15821139
- rps1702: rps1702delta (deletion, cell growth assay) PMID:37787768
- ric1 (Rab-specific(Ryh1/Ypt6) Ric1-Rgp1 guanyl-nucleotide exchange factor subunit Ric1/Sat4): ric1delta (deletion, cell growth assay) PMID:37787768
- ppk3: ppk3delta (deletion, cell growth assay) PMID:15821139
- rmt1: rmt1delta (deletion, cell growth assay) PMID:37787768
- rex4: rex4delta (deletion, cell growth assay) PMID:37787768
- SPOM_SPAC683.02C: SPAC683.02cdelta (deletion, cell growth assay) PMID:37787768
- och1: och1delta (deletion, cell growth assay) PMID:27168121
- spc2: spc2delta (deletion, cell growth assay) PMID:37787768
- pab2: pab2delta (deletion, cell growth assay) PMID:37787768; pab2delta (deletion, cell growth assay) PMID:25375137; pab2delta (deletion, cell growth assay) PMID:23980030; 1 more
- rga7: rga7delta (deletion, cell growth assay) PMID:37787768
- pet1: pet1delta (deletion, cell growth assay) PMID:37787768
- ccs1: ccs1delta (deletion, cell growth assay) PMID:37787768
- SPOM_SPBC1778.09: SPBC1778.09delta (deletion, cell growth assay) PMID:37787768
- pxr1: pxr1delta (deletion, cell growth assay) PMID:37787768
- gap1: gap1delta (deletion, cell growth assay) PMID:37787768
- nup120: nup120delta (deletion, cell growth assay) PMID:23658229
- SPOM_SPAC1F12.10C: SPAC1F12.10cdelta (deletion, cell growth assay) PMID:37787768
- mhf1: mhf1delta (deletion, cell growth assay) PMID:37787768
- mcm5: nda4-107 (unknown, cell growth assay) PMID:8298187
- sdg1: sdg1delta (deletion, cell growth assay) PMID:37787768
- pka1: pka1delta (deletion, cell growth assay) PMID:37787768
- atp2 (F1F0 ATP synthase subunit beta): atp2delta (deletion, cell growth assay) PMID:37787768
- ymr1: ymr1delta (deletion, cell growth assay) PMID:37787768
- crm1: crm1-809 (amino_acid_mutation, Not assayed or wild type, cell growth assay) PMID:2647765; crm1-809 (amino_acid_mutation, Not assayed or wild type, cell growth assay) PMID:11318103; crm1-809 (amino_acid_mutation, Not assayed or wild type, cell growth assay) PMID:10430904; 9 more
- rhn1: rhn1delta (deletion, cell growth assay) PMID:23980030
- mga2 (IPT/TIG ankyrin repeat-containing transcription regulator): mga2delta (deletion, cell growth assay) PMID:37787768
- rad3: rad3-ts (unknown, Not assayed or wild type, cell growth assay) PMID:24652833
- ilv5: ilv5delta (deletion, cell growth assay) PMID:27168121
- rps1501: rps1501delta (deletion, cell growth assay) PMID:37787768
- duo1 (DASH complex subunit Duo1): duo1delta (deletion, cell growth assay) PMID:37787768
- ppk29: ppk29delta (deletion, cell growth assay) PMID:15821139
- pfh1: pfh1-R20 (nucleotide_mutation, Not assayed or wild type, cell growth assay) PMID:12409464; pfh1-R23 (nucleotide_mutation, Not assayed or wild type, cell growth assay) PMID:12409464
- ppe1: ppe1delta (deletion, cell growth assay) PMID:8387356; esp1-68 (unknown, Not assayed or wild type, cell growth assay) PMID:8387358
- rsv2: rsv2delta (deletion, cell growth assay) PMID:37787768
- mms2: mms2delta (deletion, cell growth assay) PMID:37787768
- dad2: dad2delta (deletion, cell growth assay) PMID:37787768
- vps15: vps15delta (deletion, cell growth assay) PMID:15821139
- cox5: cox5delta (deletion, cell growth assay) PMID:37787768
- prp17: prp17delta (deletion, cell growth assay) PMID:37787768
- csm1: csm1delta (deletion, cell growth assay) PMID:37787768
- rpl3801: rpl3801delta (deletion, cell growth assay) PMID:37787768
- nop12: nop12delta (deletion, cell growth assay) PMID:37787768
- ppk32: ppk32delta (deletion, cell growth assay) PMID:15821139
- mob1 (Sid2-Mob1 kinase complex regulatory subunit Mob1): mob1-R4 (unknown, Not assayed or wild type, cell growth assay) PMID:40385371
- naa30: naa30delta (deletion, cell growth assay) PMID:37787768
- ker1: ker1delta (deletion, cell growth assay) PMID:37787768

Identifier: FYPO:0000080
Synonyms: decreased vegetative cell population growth at low temperature; sensitive to cold during vegetative growth
Parent terms: is a decreased vegetative cell population growth
Child terms with annotated genes: sensitive to cold shock (3)
